# Cp190 (Centrosomal protein 190kD) (part 1 of 3)

Organism: Drosophila melanogaster
Source: GTRD 18.06
Method: at least one ChIP-seq meta-cluster of the factor in the promoter, -1000 to +100 bp from the transcription start site

Bound genes (8793):
128up, 14-3-3epsilon, 14-3-3zeta, 140up, 4E-T, 5-HT7, 5PtaseI, a, a10, a6, AANATL7, Aasdh, Aatf, ab, Abca3, ABCB7, Abcd1, Abcd3, abd-A, Abd-B, Abi, Abl, abo, Abp1, abs,
Ac13E, Ac76E, Ac78C, Acadvl, Acat1, Acat2, Acbp1, Acbp2, Acbp3, ACC, AcCoAS, Ace, Acf, achi, Ack, Ack-like, Acn, ACOX1, Acox3, Acox57D-p, Acph-1, acs, Acsl, Acsx1L, Acsx1R,
Acsx2, Act42A, Act57B, Act5C, Actbeta, Actn, Actn3, ACXD, Acyp, Acyp2, Ada, Ada2a, Ada2b, Ada3, AdamTS-B, Adar, Adat1, Adck1, Adck5, ADD1, Adf1, Adgf-A, Adgf-A2, Adi1, AdipoR,
Adk2, Adk3, adp, Adsl, Adss, Aduk, Ae2, Aef1, Afg3l2, aft, Afti, AGBE, AgmNAT, ago, AGO1, AGO2, AGO3, Agpat1, Agpat2, Agpat3, Agpat4, Agps, agt, Ahcy, AhcyL1,
AhcyL2, AIF, AIMP1, AIMP2, AIMP3, ais, Ak1, Ak2, Ak6, Akap200, AkhR, akirin, Akr1B, Akt, Aladin, AlaRS, AlaRS-m, Alas, alc, Ald1, Aldh, Aldh-III, Aldh7A1, Alg-2, Alg1,
Alg10, Alg11, Alg12, Alg13, Alg14, Alg2, Alg3, Alg7, Alg9, Alh, alien, ALiX, AlkB, Alms1a, Alp1, Alp12, Alp6, alph, alpha-Cat, alpha-Catr, alpha-Est1, alpha-Est10, alpha-Est2, alpha-Est3, alpha-Est7,
alpha-Est8, alpha-Est9, alpha-Man-Ia, alpha-Man-Ib, alpha-Man-IIa, alpha-Man-IIb, alpha-Spec, alpha4GT1, alphaCOP, alphaKap4, alphaSnap, alphaTub84B, alphaTub84D, Alr, Als2, alt, Amacr, amn, amon, AMPdeam, Amph, AMPKalpha, amrt, Amt, Amun,
amx, ana, ana1, ana2, ana3, Ance, Ance-5, anchor, Andorra, angel, Ank2, Ankle2, Ankrd49, anne, anox, Anp, Ant2, Antp, AnxB10, AnxB11, AnxB9, aop, aos, Aos1, AOX1,
AOX2, AOX3, ap, AP-1-2beta, AP-1gamma, AP-1mu, AP-1sigma, AP-2alpha, AP-2mu, AP-2sigma, Apc, APC10, ApepP, aph-1, aPKC, Apl, apolpp, Apoltp, app, APP-BP1, Appl, Aprt, Aps, apt, Apt1,
Aptx, AQP, aralar1, Arc1, Arc42, Archease, Arf1, Arf4, Arf6, ArfGAP1, ArfGAP3, Arfip, Arfrp1, Argk1, Argk2, Arglu1, Argp, ArgRS, ArgRS-m, ari-1, ari-2, Arl1, Arl2, Arl4, Arl5,
Arl6IP1, Arl8, arm, armi, Arms, Arp1, Arp10, Arp2, Arp3, Arp5, Arp53D, Arp8, Arpc1, Arpc2, Arpc3A, Arpc3B, Arpc4, Arpc5, arr, Ars2, Art1, Art3, Art4, Art7, Art8,
Arts, Arv1, arx, Asap, Asator, Asciz, asf1, ash1, ash2, Ask1, asl, AsnRS, AsnRS-m, AsnS, asp, Asph, ASPP, AspRS, AspRS-m, asrij, asRNA:ASTR, asRNA:CR11538, asRNA:CR42254, asRNA:CR42547, asRNA:CR42871,
asRNA:CR43243, asRNA:CR43257, asRNA:CR43425, asRNA:CR43463, asRNA:CR43465, asRNA:CR43467, asRNA:CR43469, asRNA:CR43470, asRNA:CR43481, asRNA:CR43609, asRNA:CR43629, asRNA:CR43683, asRNA:CR43730, asRNA:CR43786, asRNA:CR43809, asRNA:CR43824, asRNA:CR43833, asRNA:CR43864, asRNA:CR43875, asRNA:CR43889, asRNA:CR43898, asRNA:CR43933, asRNA:CR43957, asRNA:CR43959, asRNA:CR43964,
asRNA:CR43981, asRNA:CR44019, asRNA:CR44029, asRNA:CR44031, asRNA:CR44035, asRNA:CR44053, asRNA:CR44067, asRNA:CR44069, asRNA:CR44095, asRNA:CR44107, asRNA:CR44114, asRNA:CR44124, asRNA:CR44168, asRNA:CR44169, asRNA:CR44179, asRNA:CR44291, asRNA:CR44293, asRNA:CR44367, asRNA:CR44368, asRNA:CR44375, asRNA:CR44381, asRNA:CR44386, asRNA:CR44390, asRNA:CR44416, asRNA:CR44429,
asRNA:CR44431, asRNA:CR44512, asRNA:CR44653, asRNA:CR44690, asRNA:CR44724, asRNA:CR44793, asRNA:CR44807, asRNA:CR44843, asRNA:CR44850, asRNA:CR44866, asRNA:CR44872, asRNA:CR44960, asRNA:CR44962, asRNA:CR44968, asRNA:CR44969, asRNA:CR44972, asRNA:CR44976, asRNA:CR44982, asRNA:CR44987, asRNA:CR44989, asRNA:CR44996, asRNA:CR45008, asRNA:CR45009, asRNA:CR45104, asRNA:CR45108,
asRNA:CR45121, asRNA:CR45126, asRNA:CR45131, asRNA:CR45135, asRNA:CR45141, asRNA:CR45142, asRNA:CR45162, asRNA:CR45175, asRNA:CR45190, asRNA:CR45209, asRNA:CR45260, asRNA:CR45264, asRNA:CR45281, asRNA:CR45366, asRNA:CR45468, asRNA:CR45479, asRNA:CR45481, asRNA:CR45501, asRNA:CR45525, asRNA:CR45612, asRNA:CR45663, asRNA:CR45682, asRNA:CR45712, asRNA:CR45714, asRNA:CR45778,
asRNA:CR45789, asRNA:CR45800, asRNA:CR45806, asRNA:CR45813, asRNA:CR45822, asRNA:CR45828, asRNA:CR45865, asRNA:CR45868, asRNA:CR45873, asRNA:CR45874, asRNA:CR45891, asRNA:CR45895, asRNA:CR45907, asRNA:CR45912, asRNA:CR45924, asRNA:CR45925, asRNA:CR45928, asRNA:CR45929, asRNA:CR45951, asRNA:CR45969, asRNA:CR46005, asRNA:CR46029, asRNA:CR46044, asRNA:CR46067, asRNA:CR46070,
asRNA:CR46082, asRNA:CR46092, asRNA:CR46093, asRNA:CR46097, asRNA:CR46104, asRNA:CR46107, asRNA:CR46261, asRNA:CR46262, asRNA:CR46263, ast, AstA-R1, AstC, asun, Asx, Atac1, Atac2, Atac3, Atat, ATbp, Ate1, Atet, Atg1, Atg13, Atg14, Atg16,
Atg17, Atg18a, Atg18b, Atg2, Atg3, Atg4a, Atg4b, Atg5, Atg6, Atg7, Atg8a, Atg9, atk, atl, atms, atos, Atox1, ATP6AP2, ATP7, ATP8A, ATP8B, Atpalpha, ATPCL, ATPsynB, ATPsynbeta,
ATPsynC, ATPsynCF6, ATPsynD, ATPsyndelta, ATPsynE, ATPsynF, ATPsynG, ATPsyngamma, ATPsynO, AttD, Atu, Atx2, Atxn7, aub, aurA, aurB, aus, aux, ave, Aven, awd, Axn, axo, Axs, Axud1,
az2, azot, B4, B52, bab2, babo, Bacc, baf, bai, Baldspot, ball, bam, Bap111, Bap170, Bap55, Bap60, barc, bark, barr, baz, bbc, Bbd, bbg, BBIP1, BBS1,
bbx, bc10, BCAS2, Bcat, bcd, bchs, BckdhA, BckdhB, BCL7-like, bcn92, Bdbt, bdg, bdl, Bdp1, bdwf, BEAF-32, beag, beat-Ia, beat-IIa, beat-IIIa, beat-IIIc, beat-Vb, beg, bel, Bem46,
ben, bero, Best1, Best2, Bet1, Bet3, Bet5, beta'COP, beta-Man, beta-PheRS, beta-Spec, beta3GalTII, beta4GalNAcTA, beta4GalNAcTB, beta4GalT7, betaCOP, betaggt-I, betaGlu, betaNACtes5, betaTub56D, betaTub97EF, Bgb, BHD, bi, BI-1,
bib, bic, BicC, BicD, Bicra, bif, BigH1, bigmax, Bin1, bin3, bip1, bisc, Bka, blanks, Blm, Blos1, Blos2, Blos3, Blos4, blot, blow, blp, blw, bma, Bmcp,
bmm, BNIP3, bnl, boca, bocks, BOD1, Boh2, boi, bol, bon, bonsai, Boot, bora, BORCS5, BORCS6, BORCS7, borr, botv, bowl, BoYb, br, Br140, brat, Brca2, Brd7-9,
Brd8, Bre1, Brf, brk, brm, Brms1, brn, Bro, brp, Brr2, bru2, bru3, Bruce, brun, brv3, BRWD3, brwl, bs, bsd, bsf, Bsg, bsk, bt, BTBD9, BtbVII,
btd, BthD, Btk, btn, Btnd, btsz, btz, Bub1, Bub3, BubR1, Buffy, bug, Bug22, BuGZ, Bulli, bun, bur, bves, bwa, Bx, Bx42, by, bys, c(2)M, c(3)G,
c11.1, c12.1, c12.2, C15, C3G, ca, Ca-alpha1D, CaBP1, cac, cact, cactin, cad, Cad74A, Cad87A, Cadps, Caf1-105, Caf1-180, Caf1-55, cag, CAH15, CAH3, CAH8, CAHbeta, cal1, CalpA,
CalpB, CalpC, Calr, Cals, Calx, caly, Cam, CaMKII, Camp, cana, CanB, CanB2, Cand1, CAP, Cap-D2, Cap-D3, Cap-G, Cap-H2, Caper, Capr, caps, capt, capu, car, CASK,
casp, Cat, cathD, Catsup, caup, cav, caz, cbc, Cbl, Cbp20, Cbp80, Cbs, cbt, Ccdc114, CCDC53, Ccdc58, Ccdc85, CCHa1, CCHa1-R, CCHa2, Cchl, CCKLR-17D1, CCKLR-17D3, Ccm3, CCT1,
CCT2, CCT3, CCT4, CCT5, CCT6, CCT7, CCT8, Ccz1, CD98hc, Cda5, CDase, Cdc14, Cdc16, Cdc27, Cdc2rk, Cdc37, Cdc42, Cdc45, Cdc5, Cdc50, Cdc6, Cdc7, Cdep, CdGAPr, cdi,
Cdk12, Cdk2, CDK2AP1, Cdk4, Cdk5, Cdk5alpha, Cdk7, Cdk8, Cdk9, cdm, Cds, Cec-Psi1, CecA1, Ced-12, ced-6, CenB1A, CenG1A, Cenp-C, Cep135, Cep164, Cep97, cer, Cerk, cert, cerv,
Cf2, Cfp1, Cftr, cg, CG10011, CG10019, CG10026, CG10035, CG10038, CG10041, CG10053, CG10055, CG10068, CG10077, CG10098, CG10126, CG10132, CG10137, CG10139, CG10147, CG10151, CG10165, CG10171, CG10177, CG10185,
CG10194, CG10195, CG10209, CG10211, CG10214, CG10222, CG10232, CG1024, CG10254, CG10257, CG10265, CG10274, CG10283, CG10286, CG10321, CG10324, CG10332, CG10333, CG10336, CG10337, CG10338, CG10340, CG10341, CG10343, CG10344,
CG10347, CG10348, CG10353, CG10365, CG10366, CG10375, CG10376, CG10383, CG10395, CG10405, CG10413, CG10417, CG10418, CG10428, CG10431, CG10433, CG10435, CG10444, CG10445, CG10462, CG10465, CG10466, CG10467, CG10470, CG10479,
CG10492, CG10494, CG10508, CG10510, CG10512, CG10513, CG10516, CG10527, CG10543, CG10555, CG10561, CG10565, CG10576, CG10581, CG10584, CG10600, CG10602, CG10616, CG10621, CG10631, CG10638, CG10646, CG10660, CG10669, CG10674,
CG10681, CG10700, CG10731, CG10737, CG10738, CG1074, CG10747, CG10764, CG10802, CG10803, CG10804, CG10809, CG10853, CG10859, CG10863, CG10864, CG10866, CG10874, CG10898, CG1090, CG10903, CG10904, CG10907, CG10914, CG10916,
CG1092, CG10927, CG10931, CG10936, CG10939, CG10947, CG10948, CG10949, CG10959, CG10962, CG10973, CG10979, CG10984, CG11007, CG1103, CG11030, CG11034, CG11035, CG11044, CG1105, CG11050, CG11052, CG11076, CG11089, CG11095,
CG11099, CG11109, CG11110, CG11122, CG11123, CG11125, CG11127, CG11131, CG11134, CG11141, CG11149, CG11151, CG1116, CG11164, CG11168, CG11170, CG11178, CG11180, CG11200, CG11247, CG11248, CG11257, CG11263, CG11267, CG11279,
CG11307, CG11309, CG11333, CG11334, CG11342, CG11353, CG11356, CG11357, CG11360, CG11362, CG11367, CG11396, CG11398, CG11403, CG11409, CG11413, CG11414, CG11417, CG1142, CG11426, CG11436, CG11444, CG11454, CG11456, CG1146,
CG11474, CG11504, CG11523, CG11537, CG11560, CG11562, CG11563, CG11583, CG11586, CG11590, CG11593, CG11594, CG11596, CG11597, CG11601, CG11608, CG1161, CG11617, CG11638, CG11655, CG11658, CG11674, CG11686, CG11695, CG11696,
CG11699, CG11714, CG1172, CG11722, CG11723, CG11737, CG11741, CG11755, CG11756, CG11771, CG11777, CG11779, CG11788, CG11790, CG11791, CG11807, CG11808, CG11811, CG11815, CG11825, CG11828, CG11837, CG11839, CG11842, CG11854,
CG11857, CG11858, CG11882, CG11883, CG11885, CG11899, CG11902, CG11906, CG11920, CG11927, CG11961, CG11964, CG11970, CG11975, CG11980, CG11983, CG11986, CG11999, CG12010, CG12012, CG12016, CG12024, CG12025, CG12054, CG12056,
CG12057, CG12065, CG12071, CG12075, CG12081, CG12084, CG12091, CG12093, CG12096, CG12099, CG12104, CG12106, CG12107, CG12112, CG12115, CG12118, CG12121, CG12123, CG12128, CG12129, CG12134, CG12155, CG12159, CG12171, CG12177,
CG12182, CG12194, CG12204, CG12213, CG12219, CG12236, CG12237, CG12253, CG1227, CG12279, CG12288, CG12290, CG12299, CG12301, CG12316, CG12320, CG12321, CG12325, CG1233, CG12341, CG12343, CG12355, CG1236, CG12375, CG12379,
CG12384, CG1239, CG12391, CG12395, CG12398, CG12402, CG12439, CG12477, CG12490, CG12499, CG12520, CG12522, CG12531, CG12541, CG12547, CG12560, CG12567, CG12576, CG12594, CG12605, CG12608, CG12617, CG12643, CG1265, CG12659,
CG12698, CG12702, CG1271, CG12713, CG12716, CG12728, CG1273, CG12730, CG12744, CG12746, CG1275, CG12773, CG12795, CG12811, CG12814, CG12818, CG12826, CG12848, CG12849, CG12851, CG12863, CG12868, CG12877, CG12883, CG12895,
CG12909, CG12920, CG12926, CG12929, CG12935, CG12942, CG12945, CG12948, CG12963, CG12974, CG12985, CG12986, CG12991, CG12992, CG13001, CG13002, CG13003, CG13004, CG13005, CG13014, CG13016, CG13018, CG13028, CG13032, CG1304,
CG13045, CG13066, CG1307, CG13073, CG13077, CG13084, CG13085, CG13086, CG13088, CG1309, CG13096, CG13097, CG13117, CG13123, CG13126, CG13148, CG13151, CG1316, CG1317, CG13170, CG13175, CG13177, CG13185, CG13192, CG13197,
CG13204, CG13216, CG13220, CG13248, CG13250, CG13252, CG13284, CG13293, CG13295, CG13312, CG13318, CG13319, CG13326, CG13334, CG13339, CG13344, CG13364, CG13365, CG13367, CG13369, CG13373, CG13375, CG13380, CG13384, CG13390,
CG13392, CG13398, CG13430, CG1344, CG13445, CG13458, CG13484, CG13501, CG13531, CG1354, CG13551, CG13560, CG13575, CG13585, CG13599, CG1360, CG13601, CG13603, CG13605, CG13609, CG13616, CG13623, CG13625, CG13630, CG13631,
CG13654, CG13667, CG13671, CG13689, CG13690, CG13692, CG13698, CG13707, CG1371, CG13742, CG13743, CG13748, CG13751, CG13760, CG13766, CG13771, CG13775, CG13784, CG13806, CG13807, CG13810, CG13837, CG13850, CG13876, CG13887,
CG13893, CG13895, CG13896, CG13901, CG13907, CG13912, CG13917, CG13919, CG13926, CG13928, CG13937, CG13949, CG13955, CG13970, CG13982, CG13994, CG13996, CG14005, CG14036, CG14043, CG14053, CG1407, CG14073, CG14074, CG14079,
CG14085, CG14100, CG14102, CG14104, CG14130, CG14135, CG14143, CG1416, CG14160, CG14174, CG1418, CG14182, CG14183, CG14186, CG14187, CG14194, CG14196, CG14200, CG14207, CG14210, CG14220, CG14223, CG14229, CG14230, CG14232,
CG14244, CG14252, CG14253, CG14270, CG14273, CG14275, CG14286, CG14292, CG14304, CG14309, CG14312, CG14314, CG14321, CG14322, CG14326, CG14339, CG14341, CG14352, CG14355, CG14367, CG14369, CG1440, CG14400, CG14401, CG14406,
CG14408, CG14411, CG14414, CG14434, CG14435, CG14440, CG14441, CG14442, CG14450, CG14464, CG14478, CG14480, CG14483, CG14495, CG14502, CG14505, CG14543, CG14545, CG14561, CG14562, CG14568, CG14609, CG14610, CG14613, CG14618,
CG14621, CG14629, CG1463, CG14630, CG14635, CG14641, CG14642, CG14645, CG14646, CG14647, CG14650, CG14657, CG14664, CG14667, CG14671, CG14676, CG1468, CG14683, CG14693, CG14695, CG14696, CG14708, CG14710, CG14711, CG14712,
CG14715, CG14721, CG14722, CG14757, CG14762, CG14764, CG14767, CG14770, CG14777, CG14778, CG14795, CG14803, CG14805, CG14810, CG14817, CG14818, CG14829, CG14837, CG14852, CG14853, CG14857, CG1486, CG14860, CG14864, CG14877,
CG14879, CG14881, CG14882, CG14883, CG14893, CG14903, CG14907, CG1492, CG14931, CG14932, CG14933, CG14947, CG14965, CG14966, CG14968, CG14969, CG14971, CG14982, CG14985, CG14990, CG14995, CG15011, CG15012, CG15014, CG15019,
CG15024, CG15025, CG15027, CG15042, CG15047, CG15073, CG15082, CG15083, CG15093, CG15096, CG15097, CG15098, CG15099, CG15111, CG15117, CG15118, CG15120, CG1513, CG15141, CG15160, CG15186, CG15196, CG15200, CG15201, CG15208,
CG15211, CG15213, CG1523, CG15236, CG15237, CG15247, CG15279, CG1529, CG15306, CG15308, CG15317, CG1532, CG15347, CG15356, CG15358, CG15362, CG15365, CG15375, CG15386, CG15387, CG15390, CG15404, CG15406, CG15414, CG1542,
CG15432, CG15435, CG15439, CG1544, CG15443, CG15445, CG15456, CG15465, CG15482, CG15484, CG15514, CG15517, CG15525, CG15528, CG15530, CG15533, CG15535, CG15536, CG15544, CG15561, CG15594, CG15601, CG15611, CG15625, CG15628,
CG15629, CG15643, CG15653, CG15673, CG15701, CG15706, CG1571, CG15711, CG15715, CG15717, CG15728, CG15739, CG15742, CG15743, CG15747, CG1575, CG15754, CG15760, CG15771, CG1578, CG15784, CG15812, CG15814, CG1582, CG15820,
CG15822, CG15824, CG15861, CG15877, CG15891, CG15892, CG15894, CG15908, CG15912, CG15914, CG15916, CG15922, CG15923, CG15930, CG1598, CG1602, CG1603, CG1607, CG1620, CG1622, CG1628, CG1632, CG1636, CG1637, CG1640,
CG1647, CG1648, CG1662, CG1663, CG16700, CG1671, CG16711, CG16717, CG16721, CG16736, CG16739, CG16753, CG1677, CG16787, CG16790, CG16812, CG16863, CG16865, CG16868, CG16888, CG16890, CG16896, CG16903, CG16935, CG1695,
CG16952, CG16953, CG16972, CG16974, CG16986, CG16989, CG17002, CG17019, CG17029, CG1703, CG17059, CG17065, CG17068, CG17078, CG17105, CG17107, CG17109, CG17110, CG17124, CG17127, CG17129, CG17141, CG17145, CG17162, CG17163,
CG17168, CG17186, CG17187, CG17202, CG17207, CG17219, CG17221, CG17224, CG17230, CG17233, CG17249, CG17260, CG17264, CG17266, CG17271, CG17272, CG17292, CG17294, CG17327, CG17328, CG17343, CG17361, CG17364, CG1737, CG17375,
CG1738, CG17385, CG17486, CG17490, CG17493, CG1750, CG17508, CG17528, CG17544, CG17562, CG17568, CG17570, CG17574, CG17575, CG17593, CG17597, CG17598, CG17600, CG17612, CG17625, CG17636, CG1764, CG17646, CG17648, CG17652,
CG17660, CG17681, CG17683, CG17712, CG17721, CG17726, CG17734, CG17746, CG17754, CG17778, CG17806, CG17807, CG17816, CG17834, CG17841, CG1785, CG17855, CG17883, CG1789, CG17896, CG17919, CG1792, CG17928, CG17977, CG17982,
CG17985, CG18004, CG18011, CG18048, CG18081, CG18094, CG1812, CG18135, CG18170, CG18178, CG18213, CG1824, CG18249, CG18259, CG18262, CG18273, CG18278, CG18343, CG1835, CG18418, CG18420, CG18428, CG1847, CG18476, CG18480,
CG18507, CG18508, CG18528, CG18549, CG18596, CG18599, CG18622, CG18659, CG18661, CG18731, CG18747, CG18749, CG18764, CG18766, CG18809, CG18870, CG1896, CG1902, CG1907, CG1910, CG1927, CG1941, CG1943, CG1946, CG1951,
CG1965, CG1983, CG1998, CG2003, CG2004, CG2006, CG2017, CG2059, CG2061, CG2063, CG2076, CG2082, CG2100, CG2116, CG2124, CG2126, CG2147, CG2162, CG2182, CG2186, CG2200, CG2201, CG2202, CG2211, CG2217,
CG2218, CG2224, CG2225, CG2233, CG2246, CG2247, CG2258, CG2260, CG2310, CG2321, CG2493, CG2519, CG2540, CG2604, CG2608, CG2611, CG2614, CG2641, CG2656, CG2685, CG2691, CG2694, CG2698, CG2701, CG2712,
CG2736, CG2747, CG2765, CG2767, CG2790, CG2794, CG2811, CG2812, CG2818, CG2852, CG2865, CG2875, CG2887, CG2889, CG2906, CG2909, CG2921, CG2924, CG2926, CG2930, CG2931, CG2938, CG2964, CG2972, CG2975,
CG2991, CG2993, CG30001, CG30010, CG30015, CG30016, CG30020, CG30022, CG30026, CG30036, CG30046, CG30059, CG30065, CG30076, CG3008, CG30083, CG30087, CG30089, CG3009, CG30091, CG30094, CG30096, CG30099, CG30100, CG30103,
CG30105, CG30108, CG30109, CG30120, CG30122, CG30156, CG30158, CG30159, CG30161, CG3021, CG30259, CG30269, CG30271, CG30273, CG30289, CG30291, CG3032, CG30338, CG30344, CG30349, CG3036, CG30369, CG30373, CG30377, CG30378,
CG30379, CG3038, CG30380, CG30383, CG30389, CG30391, CG30392, CG30394, CG3040, CG30411, CG30414, CG30423, CG30427, CG30428, CG30440, CG3045, CG30460, CG30466, CG30467, CG30472, CG30484, CG30491, CG30496, CG3061, CG3065,
CG3071, CG3085, CG3091, CG31021, CG31036, CG31038, CG3104, CG31041, CG31064, CG3107, CG31075, CG31076, CG31098, CG31100, CG31109, CG31111, CG31122, CG31125, CG31126, CG31140, CG31141, CG31142, CG31145, CG31176, CG31195,
CG31211, CG31220, CG31223, CG31224, CG31229, CG31249, CG31251, CG31278, CG31279, CG31287, CG31301, CG31337, CG31342, CG31344, CG31360, CG31365, CG31368, CG31373, CG31381, CG31388, CG31441, CG31457, CG31460, CG31464, CG3149,
CG31493, CG31495, CG31510, CG31516, CG31522, CG31523, CG31549, CG31550, CG3156, CG31612, CG31626, CG3163, CG31633, CG31635, CG31636, CG31637, CG31638, CG31643, CG3165, CG31650, CG31674, CG31678, CG3168, CG31688, CG31689,
CG31705, CG31715, CG31717, CG31729, CG31735, CG31743, CG31751, CG31759, CG3176, CG31760, CG31776, CG31777, CG31789, CG31793, CG31798, CG31800, CG31809, CG31810, CG31821, CG3184, CG31848, CG31855, CG31875, CG31886, CG31898,
CG31908, CG31909, CG31915, CG31917, CG31922, CG31928, CG31937, CG31955, CG31957, CG31974, CG3198, CG31998, CG31999, CG32017, CG32022, CG32024, CG32032, CG32037, CG32061, CG32066, CG32069, CG32071, CG32074, CG32075, CG32091,
CG32095, CG32099, CG32100, CG32104, CG32107, CG32109, CG32112, CG32115, CG32147, CG32161, CG32163, CG32176, CG32187, CG32191, CG32195, CG32196, CG32202, CG32221, CG3223, CG3224, CG32243, CG32249, CG3225, CG3226, CG32262,
CG32263, CG32264, CG32267, CG32276, CG32278, CG32280, CG32281, CG32301, CG32313, CG32344, CG32365, CG32369, CG32379, CG32409, CG32425, CG32428, CG32436, CG32440, CG32448, CG32452, CG32457, CG32473, CG32483, CG32485, CG32486,
CG32500, CG3251, CG32512, CG3253, CG32533, CG32536, CG32537, CG32547, CG32554, CG32573, CG32576, CG32579, CG32590, CG32599, CG32625, CG32638, CG32647, CG32679, CG32683, CG32695, CG32700, CG32706, CG32708, CG32756, CG32767,
CG3277, CG32772, CG32795, CG32801, CG32808, CG32809, CG3281, CG32812, CG32813, CG32814, CG32817, CG32832, CG32856, CG3294, CG32982, CG3301, CG33017, CG33062, CG3308, CG33080, CG3309, CG33090, CG33093, CG33095, CG33096,
CG33099, CG33107, CG33108, CG33111, CG33116, CG33137, CG33143, CG33144, CG33155, CG33158, CG33169, CG33170, CG33172, CG33177, CG33203, CG33217, CG33223, CG33228, CG33229, CG33230, CG33269, CG33270, CG33271, CG33272, CG33281,
CG33282, CG33288, CG33290, CG33298, CG33303, CG33307, CG33331, CG33332, CG33346, CG3335, CG3337, CG33453, CG33465, CG33474, CG33475, CG33476, CG33493, CG33494, CG33500, CG33506, CG33514, CG33523, CG33543, CG3356, CG3358,
CG33626, CG33632, CG33635, CG33639, CG33644, CG33645, CG33647, CG33654, CG33672, CG33679, CG3368, CG33689, CG33695, CG33721, CG33722, CG3376, CG33770, CG33774, CG33775, CG33784, CG33791, CG33792, CG33932, CG33941, CG33946,
CG33947, CG33958, CG33964, CG33969, CG33981, CG33995, CG34001, CG34002, CG34005, CG34007, CG34012, CG34015, CG3402, CG34021, CG34025, CG34029, CG34033, CG34039, CG34054, CG3407, CG3408, CG34106, CG34116, CG34117, CG34125,
CG34126, CG34132, CG34133, CG34136, CG34140, CG34149, CG34150, CG34159, CG34163, CG34164, CG34174, CG34179, CG34183, CG34194, CG34195, CG34199, CG3420, CG34200, CG34203, CG34208, CG34210, CG34213, CG34228, CG34231, CG34242,
CG34244, CG34248, CG34250, CG34253, CG34274, CG34279, CG34280, CG34284, CG34288, CG34290, CG34293, CG34299, CG3430, CG34301, CG34308, CG34309, CG34310, CG34313, CG34315, CG34316, CG34330, CG34334, CG3434, CG34345, CG34347,
CG34348, CG34355, CG34357, CG3436, CG3437, CG34370, CG34375, CG34376, CG34396, CG34404, CG34408, CG34417, CG34447, CG34450, CG34457, CG34459, CG3448, CG3500, CG3505, CG3511, CG3520, CG3527, CG3528, CG3529, CG3534,
CG3548, CG3552, CG3556, CG3558, CG3566, CG3587, CG3589, CG3594, CG3603, CG3609, CG3610, CG3618, CG3625, CG3626, CG3631, CG3632, CG3634, CG3638, CG3651, CG3652, CG3655, CG3662, CG3663, CG3698, CG3702,
CG3703, CG3704, CG3719, CG3726, CG3732, CG3735, CG3739, CG3740, CG3744, CG3748, CG3760, CG3764, CG3770, CG3776, CG3777, CG3788, CG3792, CG3793, CG3803, CG3808, CG3815, CG3817, CG3823, CG3829, CG3847,
CG3857, CG3860, CG3862, CG3894, CG3902, CG3907, CG3909, CG3918, CG3919, CG3939, CG3961, CG40045, CG40191, CG4022, CG40228, CG4025, CG4036, CG4041, CG4042, CG4049, CG40498, CG4069, CG4074, CG4080, CG4098,
CG4101, CG41099, CG41128, CG4119, CG41378, CG4174, CG4186, CG4199, CG4210, CG42232, CG42238, CG42239, CG42240, CG42245, CG42258, CG42260, CG42268, CG42271, CG4230, CG42306, CG42307, CG42324, CG42327, CG42331, CG42336,
CG42337, CG42340, CG42353, CG42360, CG42361, CG42362, CG42363, CG42365, CG42371, CG42372, CG42374, CG42375, CG42376, CG42379, CG4238, CG42380, CG42381, CG42382, CG4239, CG42391, CG42402, CG42404, CG42445, CG42455, CG42458,
CG42486, CG42488, CG42495, CG42496, CG42497, CG42500, CG42507, CG42512, CG42516, CG42518, CG42524, CG42526, CG42534, CG42535, CG42536, CG42541, CG42542, CG42553, CG42554, CG42559, CG42560, CG42561, CG42566, CG42568, CG42588,
CG42597, CG42613, CG42637, CG42658, CG42663, CG4267, CG42671, CG42673, CG42674, CG42676, CG42680, CG42681, CG4269, CG42694, CG42697, CG42699, CG42700, CG42711, CG42714, CG42724, CG42726, CG42727, CG42740, CG42741, CG42747,
CG4278, CG42788, CG42806, CG4281, CG42810, CG42813, CG4282, CG42832, CG42833, CG42837, CG42857, CG4286, CG42869, CG4287, CG4291, CG4293, CG4294, CG4297, CG4301, CG43051, CG43062, CG43066, CG43072, CG43078, CG43083,
CG43089, CG43090, CG43102, CG43103, CG43107, CG4313, CG43155, CG43163, CG4318, CG43181, CG43190, CG43191, CG43210, CG43229, CG43273, CG43293, CG43315, CG43316, CG43317, CG4332, CG43322, CG43341, CG43342, CG43345, CG43346,
CG43348, CG43367, CG4338, CG4360, CG4364, CG43658, CG43679, CG43689, CG43707, CG43736, CG43737, CG43739, CG43740, CG43755, CG43759, CG43783, CG43795, CG43799, CG43844, CG43845, CG43867, CG43886, CG43897, CG4390, CG43954,
CG44000, CG44001, CG44002, CG44004, CG44008, CG4404, CG44085, CG44088, CG44094, CG44194, CG4424, CG44242, CG44249, CG44286, CG44303, CG44325, CG44355, CG4440, CG4452, CG44532, CG4455, CG4456, CG4459, CG4467, CG4476,
CG44774, CG44837, CG44838, CG44954, CG4496, CG4497, CG45002, CG4502, CG45049, CG45060, CG45061, CG45069, CG45080, CG45084, CG45085, CG45086, CG45087, CG45088, CG45089, CG45092, CG45099, CG45100, CG45101, CG4511, CG45218,
CG45263, CG4537, CG45428, CG4553, CG4554, CG45544, CG4558, CG4565, CG4570, CG4572, CG4592, CG4593, CG4594, CG4596, CG4598, CG46042, CG4610, CG4611, CG4612, CG4615, CG4617, CG4619, CG4622, CG4627, CG46280,
CG46281, CG4629, CG46301, CG46303, CG46306, CG46307, CG46309, CG46310, CG46311, CG46312, CG46314, CG46315, CG46319, CG46320, CG46339, CG4645, CG4646, CG4658, CG4666, CG4669, CG4676, CG4678, CG4679, CG4686, CG4707,
CG4709, CG4714, CG4730, CG4733, CG4743, CG4751, CG4768, CG4789, CG4806, CG4820, CG4822, CG4853, CG4854, CG4860, CG4866, CG4872, CG4880, CG4882, CG4884, CG4887, CG4892, CG4896, CG4911, CG4927, CG4928,
CG4935, CG4942, CG4945, CG4949, CG4951, CG4953, CG4957, CG4968, CG4970, CG4972, CG4975, CG4984, CG4991, CG4995, CG5001, CG5003, CG5004, CG5013, CG5021, CG5026, CG5033, CG5039, CG5043, CG5056, CG5065,
CG5068, CG5080, CG5087, CG5098, CG5104, CG5112, CG5114, CG5116, CG5122, CG5126, CG5131, CG5149, CG5151, CG5160, CG5174, CG5180, CG5181, CG5191, CG5196, CG5199, CG5214, CG5235, CG5245, CG5250, CG5254,
CG5262, CG5273, CG5274, CG5276, CG5281, CG5290, CG5292, CG5323, CG5327, CG5335, CG5339, CG5346, CG5355, CG5359, CG5377, CG5381, CG5382, CG5388, CG5390, CG5399, CG5412, CG5421, CG5439, CG5445, CG5447,
CG5455, CG5466, CG5478, CG5493, CG5498, CG5500, CG5504, CG5506, CG5510, CG5515, CG5516, CG5521, CG5532, CG5535, CG5543, CG5554, CG5555, CG5567, CG5569, CG5592, CG5608, CG5611, CG5641, CG5646, CG5653,
CG5664, CG5674, CG5676, CG5681, CG5697, CG5704, CG5707, CG5708, CG5715, CG5721, CG5726, CG5742, CG5746, CG5757, CG5758, CG5767, CG5770, CG5776, CG5787, CG5790, CG5793, CG5800, CG5805, CG5808, CG5815
